Gene set: Opioid-Related Disorders
Species: Homo sapiens
Database: Harmonizome dataset CTD Gene-Disease Associations
Link: http://ctdbase.org/detail.go?type=disease&acc=MESH:D009293
Set type: disease
Association: gene-disease associations by manual literature curation
Measurement: association by literature curation

Genes (23):
TTC9, NAV3, ME2, ODS1, BMPER, CES1, C9, PENK, OPRM1, OPRK1, OPRD1, FOS, PRL, CYP2D6, TNF, BDNF, COMT, IL2, TH, ARPP21, IFNG, CYP3A4, ABCB1
